Organism: Homo sapiens
Source: ChEA3 tissue library, other lower GI
Content: genes co-expressed with the factor in samples of this tissue

Co-expressed genes (300):
CBX4 CALM3 HOXB9 CSK ADGRG1 SCAF1 ACTR3P3 VEGFB LSR B3GNT3 PCSK1N KHSRP ARHGEF18 RAD23A SSTR5 HMGA1 BCL2L1 NOP53 IRF2BP1 GRK2 CLUH H1-0 ARHGDIA TSR2 PPP6R1
DAZAP1 STARD10 PYGB ATP6V0C SOX1 UCN3 TMEM238 FOXA3 FOXP4 KRT79 CALCA MAP2K7 TMUB1 PPP4C RAB11B VGLL4 STYXL2 MDH2 JUN FHP1 MARK2 STK11 DAMA-236L13.19 MNX1 RAP1GAP
PRR12 HNRNPA1P38 KLF16 SOX9 LY6G6D AREG FKBP8 RXRA BAG6 SEPTIN9 ZBTB7A STX4 DVL1 LCE3D PRKACA MYL12BP2 DMTN TSPAN7 MKNK2 C1QL1 ARHGEF10L PTBP1 SOX14 MGRN1 SAMD1
CIC CLIC1 PKN1 ZNF598 PHETA1 MAGEB2 CES1P2 AKR1C1 NECTIN1 IGHV3OR16-10 IGKV1-13 XAGE1A XAGE1B SPANXA1 SPANXA2 BTBD6 TSC22D4 IGHV3OR16-8 SHB PUF60 EPHB2 ITPK1 MED25 FAM171A2 TLE5
ZFPM1 REXO1 SPACA3 APCDD1L RP11-468N14.10 FGFR4 KMT5C NDUFV1 RP11-328P23.2 MIDN SLC25A6 REPIN1 ERF RP11-1137G4.4 REG4 IGHG2 TMEM259 DDX54 RPL23AP39 LRP5 OR5M6P ANKRD19P RP11-834C11.12 GSDMD IGLV6-57
ORMDL3 RRBP1 NACC1 HOXC6 RP11-813N20.2 THRA MAF1 PAK4 UGT2B26P IGLVI-56 TFEB NCLN DAB2IP NRARP FBXO46 CEBPA EIF5A KRTAP13-2 AC009014.3 SLC38A10 PPP1R1B GPX2 PRAC1 FBXW5 IGHV3-60
LL22NC03-24A12.9 SPANXB1 GFRA3 RNF40 SLC29A1 RP1-317E23.6 FOXO6 EVPL NR2F6 EPN1 MAN2B1 H1-10 TRIP10 EIF3IP1 TRABD OGDH SCRIB OR4A1P KLHDC7A ZCCHC3 ARF1 AXIN1 FRZB RAB5C PDHA1
PIK3R2 TELO2 GNAO1 SRC SDF4 SLC25A22 CAPN15 PITX1 RBCK1 GPR142 KCNN4 CHPF SDC1 ZNF219 CD68 ANGPTL6 PDK2 GTPBP6 TP53I11 BMP4 TMEM176A BRI3 LAD1 GATAD2A PPP1R37
TMEM250 PSMC1P5 NEUROG3 EFNB1 STX1A ASL LCE2D RP11-738O11.12 RP3-455E7.1 EFHD2 IGHG4 PGAP3 CACTIN RHBDF1P1 CCT8L1P ZNF865 AP000949.1 DNAJB2 USP5 RP4-614C10.5 SNRPD2P1 CDX2 BTBD2 LFNG RNF43
PCOLCE2 ODAD2P1 GET4 MAP2K2 KRT8P18 PPP1R15A FEV SCN4B ARHGAP1 MAPKAPK2 OAZ1 RP13-346H10.2 DKK4 CTB-60B18.15 TINAGL1 CTSA USP20 AC007325.2 UQCRC1 RP11-12A20.10 SDSL NEURL1 CYS1 KRT43P PKDCC
PSKH1 TFF3 ZNF672 EPHB3 MINK1 CDC42EP5 HACL2 RAB40C PEX6 RAVER1 CDC42EP1 INF2 FOXF2 GPR119 RP11-613E4.4 NOX1 AP3D1 RFPL4AP6 CST3 ITGB1P1 RPS26P24 AC254995.1 ST14 USF2 BAP1
CTA-331F8.1 SHC2 CORO7 EHD1 PFN1 RP11-468N14.6 HTRA3 IGHG3 ZFP36 CTBP2P5 EIF3B BAHCC1 MED15 RARA MYH14 MLF2 FASTK AP5Z1 PIAS4 FCGRT CACNA2D2 HMGN2P17 PRXL2B GGT1 CTB-50L17.10

Transcription factor: ASCL2 (achaete-scute family bHLH transcription factor 2)
